GO term: adenylate cyclase-activating serotonin receptor signaling pathway
Species: Xenopus laevis
Database: Gene Ontology annotations
Description: An adenylate cyclase-activating G protein-coupled receptor signaling pathway initiated by serotonin binding to its receptor, and ending with the regulation of a downstream cellular process.
Identifier: GO:0007192
Synonyms: serotonin receptor, adenylyl cyclase activating pathway
Parent terms: is a adenylate cyclase-activating G protein-coupled receptor signaling pathway; is a serotonin receptor signaling pathway
Aspect: biological process
Evidence codes: ISS sequence or structural similarity

Genes annotated directly (1):
- htr7l.S (5-hydroxytryptamine (serotonin) receptor 7, adenylate cyclase-coupled like S homeolog): acts upstream of or within, ISS
